GO term: macropinocytic cup
Species: Homo sapiens
Database: Gene Ontology annotations
Description: A cell projection that forms at the site of macropinocytosis, a form of endocytosis that results in the uptake of relatively large amounts of extracellular fluid. The macropinocytic cup membrane selectively excludes certain proteins, such as H36 or PM4C4 in Dictyostelium, and the underlying cytoskeleton is enriched in F-actin and coronin.
Identifier: GO:0070685
Synonyms: crown
Parent terms: is a plasma membrane bounded cell projection
Aspect: cellular component
Evidence codes: IDA direct assay

Genes annotated directly (1):
- SNX5 (sorting nexin 5): located in, IDA PMID:18854019
